TRIML1 (Homo sapiens): relations recorded in MSigDB transcription factor motif sets

TRIML1 has its expression controlled by CRX; FOXO4; GATA1; JUN; LEF1; PITX2.